# Multicentric carpo-tarsal osteolysis with or without nephropathy

Organism: Homo sapiens
Source: Orphanet rare diseases and associated genes

A very rare syndrome characterized by progressive loss of bone, usually the capsal and tarsal bones, resulting in deformity and disability, as well as chronic renal failure in many cases. The bone and renal disorders are sometimes associated with intellectual deficit and facial abnormalities.

Associated genes (1):
- MAFB (MAF bZIP transcription factor B): disease-causing germline mutation(s), PMID:22387013

Identifier: ORPHA:2774
Parent terms: is a Primary osteolysis; is a Syndromic renal or urinary tract malformation
